TIR domain binding
Homo sapiens, Gene Ontology annotations

Binding to a Toll-Interleukin receptor (TIR) domain of a protein. The TIR domain is an intracellular 200 residue domain that is found in the Toll protein, the interleukin-1 receptor (IL-1R), and MyD88; it contains three highly-conserved regions, and mediates protein-protein interactions between the Toll-like receptors (TLRs) and signal-transduction components.

Identifier: GO:0070976
Synonyms: Toll-Interleukin receptor domain binding
Parent terms: is a protein domain specific binding
Aspect: molecular function
Evidence codes: IEA electronic annotation; IPI physical interaction

Genes annotated directly (1):
- MYD88 (MYD88 innate immune signal transduction adaptor): enables, IPI with TIRAP PMID:19509286; IEA
